# A431 Cytosol Unclassified 30609389

Organism: Homo sapiens
Source: Enrichr library SubCell BarCode
Set type: proteins located in a subcellular compartment
Resource: http://www.subcellbarcode.org/

Genes (2548):
A2M, AADAT, AAGAB, AAK1, AAMDC, AAMP, AARSD1, AASDH, ABCE1, ABCF1, ABCF2, ABCF3, ABHD4, ABI2, ABITRAM, ABL1, ABL2, ABLIM2, ABR, ABRAXAS2, ABTB1, ABTB2, ACACA, ACAP2, ACAP3,
ACBD3, ACBD6, ACBD7, ACCS, ACD, ACLY, ACO1, ACOT11, ACOT7, ACP1, ACTBL2, ACTG1, ACTL6A, ACTR10, ACTR1A, ACTR1B, ACTR2, ACTR6, ACY1, ACYP2, ADA, ADAT2, ADD2, ADD3, ADH5,
ADI1, ADIRF, ADISSP, ADM2, ADO, ADPRM, ADPRS, ADSL, ADSS2, AEN, AFAP1L2, AFG2B, AFMID, AFP, AFTPH, AGAP1, AGBL5, AGFG1, AGFG2, AGTPBP1, AHCYL1, AHCYL2, AHI1, AHNAK2, AHSA1,
AHSG, AIP, AJUBA, AK1, AKAP10, AKAP12, AKAP13, AKAP9, AKNA, AKR1A1, AKR1B1, AKR1B10, AKT1, AKT1S1, AKT2, AKT3, AKTIP, ALAD, ALDH1A1, ALDH7A1, ALDH9A1, ALKBH3, ALKBH4, ALKBH6, ALKBH8,
ALMS1, ALPK1, ALS2, ALS2CL, AMD1, AMDHD2, AMPD2, AMZ2, ANAPC1, ANAPC10, ANAPC5, ANKHD1, ANKMY2, ANKRD13B, ANKRD13D, ANKRD16, ANKRD17, ANKRD2, ANKRD39, ANKRD40, ANKRD44, ANKRD49, ANKRD52, ANKRD54, ANKS1A,
ANKZF1, ANLN, ANO9, ANXA1, ANXA11, ANXA2, ANXA3, ANXA4, ANXA5, ANXA6, ANXA7, AP1M1, AP3B1, AP3M1, AP3M2, AP3S1, AP5S1, APAF1, APEH, APEX2, APOE, APPBP2, APPL1, APRT, ARAF,
ARAP1, ARAP3, ARCN1, ARF5, ARFGAP3, ARFGEF1, ARFGEF2, ARFGEF3, ARHGAP12, ARHGAP17, ARHGAP18, ARHGAP22, ARHGAP29, ARHGAP35, ARHGAP5, ARHGEF1, ARHGEF10, ARHGEF10L, ARHGEF12, ARHGEF16, ARHGEF19, ARHGEF2, ARHGEF28, ARHGEF35, ARHGEF37,
ARHGEF7, ARHGEF9, ARIH2, ARK2N, ARL2, ARL2BP, ARL3, ARL6, ARMC6, ARMC9, ARMCX4, ARPC1A, ARPC1B, ARPC2, ARPC3, ARPC5L, ARRB1, ARRB2, ASAP1, ASAP2, ASAP3, ASB1, ASB6, ASB8, ASCC3,
ASL, ASMTL, ASNS, ASNSD1, ASPSCR1, ASS1, ATAT1, ATE1, ATG101, ATG12, ATG13, ATG14, ATG16L1, ATG2A, ATG2B, ATG3, ATG4A, ATG4C, ATG4D, ATG5, ATG7, ATMIN, ATOSA, ATOX1, ATP6V1C1,
ATXN10, ATXN2L, ATXN7L1, ATXN7L3B, AVEN, AVPI1, AXIN1, AZI2, AZIN1, BABAM1, BABAM2, BACH1, BAG1, BAG3, BARX2, BAX, BBS2, BBS7, BBS9, BCAR1, BCAR3, BCAS1, BCAS3, BCAT1, BCL10,
BCL3, BCR, BDH2, BICD2, BID, BIN1, BIN3, BIRC2, BKGD, BLMH, BLOC1S5, BLOC1S6, BLTP3A, BLTP3B, BLVRA, BLVRB, BOD1, BOLA1, BPGM, BPNT1, BRAF, BRAP, BRAT1, BRCC3, BROX,
BSDC1, BTBD7, BTBD8, BTG3, BTRC, BUB1, BUB1B, BZW1, BZW2, C10orf88, C11orf58, C11orf68, C12orf57, C12orf60, C15orf40, C17orf75, C19orf44, C1orf116, C1orf122, C1orf198, C1orf52, C2orf69, C2orf76, C3orf38, C3orf62,
C4orf33, C4orf46, C5orf34, C7orf25, C8orf76, C9orf72, CA13, CA2, CAB39, CAB39L, CACYBP, CALCOCO1, CALD1, CALML3, CALML5, CAMK2B, CAMK2G, CAMKK1, CAMKK2, CAMKMT, CAMSAP1, CAMSAP2, CAMSAP3, CAND1, CAP2,
CAPN1, CAPN15, CAPN2, CAPN7, CAPNS1, CAPRIN2, CAPS, CAPZB, CARD11, CARD14, CARD6, CARD8, CARHSP1, CARMIL1, CARS1, CASKIN2, CASP1, CASP2, CASP3, CASP4, CASP6, CASTOR2, CBARP, CBFB, CBLB,
CBLC, CBR1, CBR3, CBS, CBX2, CC2D1A, CC2D1B, CCDC102A, CCDC122, CCDC124, CCDC138, CCDC149, CCDC154, CCDC18, CCDC186, CCDC25, CCDC28A, CCDC28B, CCDC50, CCDC6, CCDC66, CCDC71, CCDC85B, CCDC85C, CCDC88A,
CCDC93, CCHCR1, CCNB2, CCND1, CCNDBP1, CCP110, CCS, CCSER2, CCT6B, CD2AP, CDA, CDAN1, CDC123, CDC16, CDC25B, CDC26, CDC27, CDC34, CDC37, CDC42, CDC42BPG, CDC42EP2, CDC42EP3, CDC42EP4, CDC42EP5,
CDIN1, CDK1, CDK16, CDK18, CDK4, CDK5, CDK6, CDKL2, CDKN2A, CDKN2D, CDR2L, CENPH, CENPM, CEP104, CEP112, CEP162, CEP19, CEP192, CEP290, CEP350, CEP43, CEP44, CEP55, CEP57L1, CEP72,
CEP76, CEP83, CEP85, CEP85L, CEP97, CERT1, CFAP20, CFAP20DC, CFAP298, CFAP418, CFAP47, CFAP61, CFAP97, CFI, CFL2, CHAC1, CHCHD10, CHCHD2, CHEK1, CHGB, CHKA, CHKB, CHM, CHMP1A, CHMP2A,
CHMP2B, CHMP3, CHMP4B, CHMP4C, CHMP5, CHMP7, CHORDC1, CHRNA3, CHUK, CIAO1, CIAO2A, CIAO2B, CIAO3, CIAPIN1, CIP2A, CKB, CKM, CKS2, CLASP1, CLIC1, CLIC3, CLIC4, CLINT1, CLIP2, CLNS1A,
CLTB, CLTC, CLUH, CMBL, CMPK2, CNDP2, CNKSR1, CNN2, CNN3, CNOT12, CNOT4, CNOT8, COA4, COASY, COBLL1, COG1, COG3, COG5, COG6, COG7, COG8, COL1A2, COL3A1, COL9A2, COL9A3,
COMMD1, COMMD10, COMMD2, COMMD5, COMMD6, COMMD8, COMMD9, COPA, COPB1, COPB2, COPE, COPG1, COPG2, COPS2, COPS3, COPS4, COPS5, COPS7A, COPS7B, COPS8, COPZ1, COPZ2, CORO1A, CORO1B, CPAP,
CPEB2, CPLANE1, CPLX1, CPNE2, CPNE3, CPPED1, CPTP, CRABP2, CRADD, CRBN, CRK, CRKL, CRLF3, CRMP1, CROCC, CRTC2, CRYBG2, CRYBG3, CRYL1, CRYZL1, CSE1L, CSK, CSPP1, CSRP1, CSRP3,
CSTB, CTDSP2, CTH, CTIF, CTNNAL1, CTNNBIP1, CTPS1, CTTNBP2NL, CTU1, CTU2, CUL1, CUL2, CUL4A, CUL4B, CUTA, CXorf38, CYB5R4, CYFIP1, CYLD, CYRIB, CYTH1, CYTH2, CYTH3, DAB2IP, DALRD3,
DAPP1, DBI, DBNDD1, DCAF10, DCLK2, DCP1B, DCPH1, DCTD, DCTN1, DCTN2, DCTN4, DCTN5, DCTN6, DCTPP1, DCUN1D1, DCUN1D4, DCXR, DDAH1, DDAH2, DDC, DDT, DDX11, DDX19A, DEF6, DEMA1,
DENND1A, DENND4A, DENND4B, DENND4C, DENND5A, DENND6A, DEPDC7, DESI1, DGAT2, DGKA, DGKH, DGKQ, DGKZ, DHX29, DHX32, DHX58, DIAPH1, DIAPH3, DIP2A, DIS3L, DMPK, DMTN, DMXL1, DNA2, DNAAF2,
DNAAF5, DNAAF9, DNAJA1, DNAJA4, DNAJB1, DNAJB4, DNAJB5, DNAJC6, DNAJC7, DNAL1, DNAL4, DNM1, DNM1L, DNM2, DNMT3B, DNPH1, DOCK1, DOHH, DOK1, DOP1A, DPCD, DPH1, DPH2, DPH5, DPH6,
DPH7, DPP3, DPP9, DPYD, DPYSL2, DPYSL3, DPYSL4, DRG1, DRG2, DSG1, DST, DSTN, DTD1, DTD2, DTNBP1, DTWD2, DTYMK, DUS2, DUS4L, DUSP14, DUSP23, DUSP3, DVL2, DVL3, DYNC1I2,
DYNC1LI2, DYNC2I2, DYNC2LI1, DYNLL1, DYNLRB1, DYNLT1, DYRK1A, E2F4, E4F1, ECD, ECE2, ECHDC1, ECPAS, EDRF1, EEF1A1, EEF1A2, EEF1AKMT1, EEF1AKMT2, EEF1B2, EEF1D, EEF1G, EEF2, EEF2K, EEF2KMT, EEIG2,
EFHC1, EFHD2, EFL1, EGLN1, EHBP1, EHD1, EHD4, EID2, EIF2A, EIF2AK1, EIF2AK4, EIF2D, EIF2S1, EIF2S3, EIF3F, EIF3G, EIF3L, EIF4A1, EIF4E, EIF4E2, EIF4EBP1, EIF4EBP2, EIF4ENIF1, EIF4G1, EIF4G3,
EIF5A, EIF5B, EIF6, EIPR1, ELMO2, ELMO3, ELOB, ELOF1, ELP1, ELP2, ELP4, ELP5, ELP6, EML2, EML4, ENAH, ENC1, ENDOV, ENO1, ENO2, ENOPH1, ENOSF1, ENY2, EPS15L1, EPS8L2,
ERC1, ERCC6L, ERF, ERI3, ESD, ESPL1, ESPN, ESRP1, ETAA1, ETF1, ETNK2, EVI5L, EVL, EXOC2, EXOC4, EXOC5, EXOC6, EXOC8, EZR, FA2H, FABP5, FADD, FAF1, FAIM, FAM107A,
FAM110A, FAM117A, FAM120B, FAM133B, FAM135A, FAM13A, FAM13B, FAM161A, FAM168A, FAM193A, FAM53B, FAM53C, FAM91A1, FANCG, FANK1, FASN, FAT3, FAU, FBF1, FBXL18, FBXO2, FBXO21, FBXO30, FBXO4, FBXO42,
FBXO44, FBXO5, FBXO6, FBXO9, FBXW5, FBXW8, FBXW9, FCHO2, FCHSD2, FCSK, FEM1A, FEM1B, FEM1C, FER, FERMT1, FERMT2, FERRY3, FGD1, FGD3, FGD6, FGGY, FHDC1, FHIP1A, FHIP1B, FHIP2A,
FHL2, FHOD1, FHOD3, FIGN, FIGNL1, FKBP1A, FKBP3, FKBP4, FKBPL, FLCN, FLG, FLII, FLNC, FMN1, FMNL1, FN3KRP, FNBP1L, FNTB, FOCAD, FOXO3, FPGT, FSCN1, FSIP1, FUOM, G2E3,
G6PD, GAB1, GAB2, GABARAPL1, GADD45A, GAK, GALK1, GALK2, GALT, GAMT, GAPDH, GAPVD1, GAREM1, GARRE1, GARS1, GAS2L1, GATD1, GBE1, GBF1, GBP2, GBP4, GBP5, GBP6, GC, GCA,
GCFC2, GCH1, GCLM, GCN1, GDI2, GDPGP1, GET4, GFPT1, GFUS, GGA1, GGA2, GGA3, GGACT, GID8, GIGYF1, GIT1, GIT2, GJB5, GLCCI1, GLMN, GLO1, GLRX, GLRX3, GLTP, GLUD2,
GLUL, GMFB, GMIP, GMNN, GMPPA, GMPPB, GMPR2, GNB5, GNE, GNL1, GNPDA2, GOLPH3L, GON7, GPATCH2, GPATCH2L, GPCPD1, GPD1L, GPHN, GPI, GPN1, GPN3, GPR34, GPRASP2, GPRIN2, GPS1,
GPSM2, GPX1, GRB14, GRHPR, GRIPAP1, GRK2, GRK5, GSDMA, GSDMD, GSDME, GSK3A, GSK3B, GSKIP, GSN, GSPT1, GSR, GSTCD, GSTP1, GSTZ1, GTPBP1, GUK1, H2BC26, HACE1, HAGH, HARS1,
HAUS1, HAUS2, HAUS3, HAUS4, HAUS6, HAUS8, HBB, HBS1L, HBZ, HDAC10, HDAC4, HDAC7, HDAC9, HDDC2, HDDC3, HDGF, HDHD2, HDHD3, HEATR5A, HEATR5B, HEBP1, HECA, HECTD1, HECTD2, HELB,
HELQ, HEMK2, HENMT1, HERC3, HERC4, HERC6, HERPUD2, HES4, HEXD, HGS, HHEX, HIF1A, HIF1AN, HIKESHI, HINT1, HIP1R, HIPK3, HIVEP2, HLCS, HMGCS1, HMMR, HNMT, HOMEZ, HOOK1, HOOK2,
HOOK3, HOXB7, HPCAL4, HPS1, HPS3, HPS4, HPS5, HPS6, HROB, HSBP1, HSF2, HSH2D, HSP90AB1, HSPA12A, HSPA2, HSPA4L, HSPA8, HSPBP1, HTT, HUWE1, HYPK, ICE2, ID1, IDE, IDI1,
IDNK, IFI35, IFI44, IFIT1, IFIT2, IFIT3, IFIT5, IFRD1, IFT140, IFT22, IFT25, IFT27, IFT43, IFT46, IFT52, IFT54, IFT70A, IFT74, IFT80, IFT81, IFT88, IFTAP, IGBP1, IKBKB, IKBKE,
IKBKG, IL17RE, IL1RN, ILK, ILRUN, IMPA1, IMPA2, INAVA, INKA2, INPP4A, INPP4B, INPP5F, INPPL1, INTU, IPMK, IPO11, IPO4, IPO5, IPO9, IQCJ-SCHIP1, IQGAP1, IQGAP3, IQSEC1, IQSEC2, IRAK1,
IRAK2, IREB2, IRF3, IRGQ, IRS1, ISCA2, ISG20, IST1, ISY1, ITFG2, ITPA, ITPKB, ITPKC, ITSN1, IVL, IVNS1ABP, JMJD4, JMY, JOSD2, JPT1, JPT2, KANSL1L, KATNA1, KATNAL1, KATNB1,
KATNIP, KBTBD11, KBTBD2, KBTBD8, KCTD17, KCTD3, KCTD5, KCTD9, KDELR1, KEAP1, KIAA0513, KIAA0586, KIAA1143, KIAA1217, KIF11, KIF13A, KIF13B, KIF15, KIF21A, KIF24, KIF27, KIF2C, KIF3A, KIF3B, KIF3C,
KIF5A, KIF5B, KIF5C, KIF9, KIFAP3, KIFBP, KIFC2, KLC2, KLC3, KLC4, KLF13, KLHDC4, KLHL11, KLHL20, KLHL22, KLHL24, KLHL25, KLHL26, KLHL27, KLHL5, KLHL9, KNL1, KNTC1, KPNA2, KPNA3,
KPNA4, KPTN, KRT14, KRT78, KRT81, KRT86, KRT9, KSR1, KTI12, KYAT1, KYAT3, LACC1, LACTB2, LANCL1, LANCL3, LAP3, LARP6, LASP1, LATS1, LATS2, LCMT2, LDHB, LETM2, LGALSL, LHPP,
LIMD1, LIMK1, LIMS1, LIX1L, LNX2, LPIN1, LPIN3, LPP, LRBA, LRCH3, LRP1B, LRRC14, LRRC20, LRRC40, LRRC45, LRRC57, LRRC58, LRRCC1, LRRFIP1, LRRK1, LRSAM1, LSM1, LSM12, LSM5, LTN1,
LTO1, LYPLA1, LYPLA2, LYPLAL1, LYSMD1, LYSMD2, MACIR, MAD2L1, MAD2L2, MADD, MAF1, MAGEA4, MAGEC1, MAGED2, MAGI3, MALT1, MAMLD1, MAN2C1, MAP1B, MAP1S, MAP2, MAP2K1, MAP2K2, MAP2K3, MAP2K4,
MAP2K7, MAP3K2, MAP3K3, MAP3K4, MAP3K6, MAP3K7, MAP3K9, MAP4, MAP4K2, MAP4K5, MAP7D3, MAPK1, MAPK13, MAPK15, MAPK3, MAPK6, MAPK7, MAPK8, MAPK8IP3, MAPKAPK2, MAPRE1, MAPRE3, MARK3, MARS1, MAST2,
MAST4, MB, MB21D2, MBD5, MBNL1, MCIDAS, MCM8, MCMBP, MCRIP1, MCTS1, MDP1, MEA1, MEAK7, MERTK, METAP2, METTL13, METTL21A, METTL25, METTL2A, METTL2B, METTL6, MEX3D, MGAT5B, MIB2, MICAL1,
MICAL3, MID1, MID1IP1, MID2, MIDN, MIEN1, MIF, MIF4GD, MIIP, MINDY2, MINDY3, MINDY4, MIOS, MITF, MKLN1, MKNK1, MKNK2, MKRN2, MLKL, MLLT11, MLXIP, MMACHC, MMADHC, MMS19, MND1,
MNMIP1, MNS1, MOB2, MOB3A, MOB3C, MOB4, MOCOS, MOCS2, MOCS3, MON1A, MON1B, MPHOSPH9, MPP1, MRFAP1L1, MRI1, MRNIP, MROH1, MRTFA, MRTFB, MSANTD3, MSN, MSTO1, MTCL1, MTCL2, MTHFD1,
MTHFR, MTM1, MTMR12, MTMR2, MTR, MTRR, MTSS2, MUC6, MVB12A, MVB12B, MVD, MYCBP, MYD88, MYH11, MYH9, MYL6, MYL6B, MYO18A, MYO1A, MYO1E, MYO6, MYO9B, MYPN, MZT2B, N4BP1,
NAA10, NAA11, NAA15, NAA16, NAA35, NAA38, NAA40, NAA50, NACA, NACA2, NADK, NADSYN1, NAGK, NANP, NAP1L1, NAP1L4, NARS1, NAT1, NAV1, NAXD, NAXE, NBEAL2, NCAPD2, NCAPG, NCAPH,
NCDN, NCK1, NCKIPSD, NCOA7, NDC80, NDE1, NDEL1, NDOR1, NDRG1, NDRG2, NDRG3, NEBL, NECAP1, NECAP2, NEDD4, NEDD9, NEK1, NEK2, NEK4, NEK5, NEK6, NEK7, NEK9, NF1, NFAT5,
NFATC2, NFATC3, NFKB1, NFKB2, NFKBIA, NFKBIB, NFKBIE, NGEF, NHLRC2, NIBAN1, NIBAN2, NIF3L1, NISCH, NIT1, NIT2, NKIRAS1, NLGN2, NLK, NLN, NLRC5, NLRP10, NLRP2, NMD3, NME7, NMI,
NMRAL1, NMT1, NMT2, NOAZFP, NOB1, NOCT, NOL3, NOPCHAP1, NOX1, NPEPL1, NPHP3, NPRL3, NQO2, NR2C2AP, NR3C1, NRBP1, NRBP2, NSMAF, NSUN7, NT5C, NT5C2, NTAN1, NTAQ1, NTMT1, NTPCR,
NUAK1, NUBP1, NUBP2, NUCKS1, NUDC, NUDCD1, NUDCD3, NUDT1, NUDT12, NUDT14, NUDT18, NUDT2, NUDT4, NUDT5, NUF2, NUFIP2, NUTF2, NXN, OARD1, OBSCN, OBSL1, ODF2L, OGA, OGFOD2, OGFR,
OIP5, OSBP, OSBPL11, OSBPL2, OSBPL3, OSBPL9, OSCP1, OSER1, OSTF1, OTUD1, OTUD3, OTUD6B, OTULIN, OVCA2, OXR1, OXSR1, PA2G4, PAAF1, PABPC1, PACS1, PACS2, PACSIN2, PAFAH1B1, PAFAH1B2, PAFAH1B3,
PAGE1, PAICS, PAIP1, PAIP2, PAK1, PAK2, PALLD, PAN3, PANK2, PANK4, PAPSS2, PARD3, PARG, PARK7, PARP10, PARP3, PARP8, PARVA, PARVB, PASK, PBDC1, PBK, PBLD, PCBD2, PCBP1,
PCBP2, PCID2, PCMT1, PCTP, PCYT2, PDAP1, PDCD10, PDCD2, PDCD2L, PDCD5, PDCD6IP, PDCL, PDCL3, PDE1C, PDE4DIP, PDE5A, PDE7A, PDLIM1, PDLIM5, PDPK1, PDXK, PDXP, PDZK1, PEAK1, PEBP1,
PEF1, PELI1, PELI3, PELO, PEPD, PER1, PER3, PEX19, PFDN2, PFKFB4, PFKL, PFKP, PFN1, PFN2, PGAM1, PGAM2, PGD, PGGHG, PGGT1B, PGK1, PGK2, PGLS, PGM1, PGM3, PGP,
PGPEP1, PHACTR4, PHAF1, PHETA1, PHGDH, PHLPP1, PHLPP2, PHPT1, PHYKPL, PI4KB, PIBF1, PICK1, PIDD1, PIGW, PIH1D1, PIK3C2B, PIK3C3, PIK3CB, PIK3CD, PIK3R1, PIK3R3, PIKFYVE, PIM1, PIN4, PIP4K2A,
PIP4K2B, PIP4K2C, PITHD1, PITPNA, PITPNB, PITPNC1, PITX1, PJA1, PJA2, PKN1, PKN2, PLAA, PLAGL2, PLCE1, PLCG2, PLEK2, PLEKHA1, PLEKHA2, PLEKHF1, PLEKHF2, PLEKHG2, PLEKHH2, PLEKHJ1, PLEKHO2, PLG,
PLK1, PLK4, PLPBP, PLS1, PM20D2, PMM2, PMVK, PNMA1, PNP, PNPO, POLE3, POLR1C, POLR2D, POLR2I, POLR2K, POLR3K, POT1, POTEI, POTEJ, PPCDC, PPCS, PPFIA1, PPFIA3, PPID, PPIL3,
PPIL6, PPIP5K1, PPIP5K2, PPM1A, PPM1B, PPM1F, PPM1H, PPP1R11, PPP1R12A, PPP1R12C, PPP1R13L, PPP1R14B, PPP1R2, PPP1R21, PPP1R26, PPP1R35, PPP1R7, PPP2CB, PPP2R1A, PPP2R1B, PPP2R2A, PPP2R2D, PPP2R3A, PPP2R3B, PPP2R3C,
PPP2R5A, PPP2R5C, PPP2R5D, PPP2R5E, PPP3CA, PPP3CB, PPP3CC, PPP4R1, PPP5C, PPP6C, PPP6R1, PPP6R2, PPP6R3, PRDX1, PRDX5, PRDX6, PREPL, PRICKLE1, PRIMPOL, PRKAA1, PRKAB1, PRKAB2, PRKACA, PRKAG1, PRKAG2,
PRKAR1A, PRKAR1B, PRKAR2A, PRKCA, PRKCD, PRKCE, PRKCG, PRKCI, PRKCZ, PRMT2, PRMT3, PRMT5, PRMT7, PROSER2, PRPS1, PRPS2, PRPSAP1, PRPSAP2, PRR15, PRR15L, PRTFDC1, PRUNE1, PRX, PSAT1, PSD3,
PSD4, PSMB10, PSMB4, PSMC5, PSMC6, PSMD10, PSMD9, PSME1, PSME2, PSMF1, PSMG1, PSMG2, PSMG3, PSPH, PSRC1, PSTK, PTEN, PTGES3, PTGR1, PTGR2, PTK2, PTK2B, PTK6, PTMA, PTMS,
PTPDC1, PTPN11, PTPN12, PTPN14, PTPN18, PTPN21, PTPN23, PTPN9, PTRHD1, PTS, PTTG1, PUM1, PXDC1, PXN, PYGB, PYGL, PYROXD1, QDPR, QNG1, QPRT, QTGAL, QTMAN, QTRT1, QTRT2, R3HCC1L,
RAB28, RAB3IL1, RAB3IP, RAB5C, RABEP1, RABEPK, RABGAP1L, RABIF, RABL6, RACK1, RAD51AP1, RAD51AP2, RALGAPA1, RALGPS2, RAN, RANBP9, RANGAP1, RANGRF, RAP1GAP, RAPGEF1, RAPGEF2, RAPH1, RASA1, RASAL1, RASAL2,
RASEF, RASSF4, RASSF5, RBBP9, RBCK1, RBIS, RBM4, RBP1, RBX1, RCAN1, RCAN3, RCHY1, RDX, REL, RELA, RELB, RELCH, RELL2, REPS2, REX1BD, RFC4, RFESD, RFK, RFPL2, RFXANK,
RFXAP, RGL2, RGP1, RGS14, RHEB, RHPN2, RIC8A, RIC8B, RIDA, RIGI, RILPL1, RILPL2, RIMOC1, RIMS3, RIN1, RIN2, RIN3, RIOK1, RIOK2, RIOK3, RIPK2, RIPK4, RIPOR1, RIT1, RLIG1,
RMC1, RMI1, RMND5A, RNASEH2A, RNASEL, RNF111, RNF114, RNF123, RNF126, RNF135, RNF14, RNF141, RNF146, RNF166, RNF181, RNF187, RNF214, RNF25, RNF31, RNF34, RNF7, RNH1, RNLS, RNPEP, RNPEPL1,
ROCK1, ROCK2, ROGDI, RORA, RPAP1, RPAP3, RPE, RPL26, RPS27A, RPS6KA1, RPS6KA2, RPS6KA3, RPS6KB1, RPS6KB2, RPS6KC1, RPUSD1, RRM2, RRM2B, RSU1, RTCA, RTKN, RTKN2, RTTN, RUFY1, RUFY3,
RWDD2A, RWDD2B, RWDD3, RWDD4, S100A1, S100A3, S100A5, S100A6, S100A9, S100P, SAC3D1, SACK1D, SACS, SAMD12, SAMD9, SAPCD2, SAR1A, SAR1B, SASH1, SASS6, SAT2, SAV1, SAXO6, SCLT1, SCML1,
SCRN2, SCYL1, SCYL2, SCYL3, SDCBP2, SDCCAG8, SDSL, SEC14L1, SEC14L2, SEC14L4, SEC24A, SEC24C, SEC31A, SECISBP2, SENP8, SEPSECS, SEPTIN11, SEPTIN2, SEPTIN7, SEPTIN9, SERF2, SERGEF, SERPINB2, SERPINB5, SERPINB6,
SERPINB8, SERPINF1, SESN1, SESN2, SETD3, SETD4, SETDB1, SGTA, SGTB, SH2B2, SH2D3A, SH2D4A, SH3BGRL2, SH3BGRL3, SH3BP1, SH3BP2, SH3D19, SH3GL1, SH3GLB2, SH3PXD2B, SH3RF1, SH3RF3, SHANK1, SHARPIN, SHLD2,
SHMT1, SHROOM1, SIAH1, SIK1, SIK2, SIK3, SIPA1, SIRT2, SIRT5, SKA1, SKA2, SKA3, SKIC2, SKIC3, SKP1, SLAIN2, SLBP, SLC31A2, SLC36A1, SLC38A6, SLC7A6OS, SLK, SMAD2, SMAD4, SMAD5,
SMAP1, SMAP2, SMC2, SMC4, SMG1, SMG6, SMG8, SMG9, SMOX, SMS, SMYD2, SMYD3, SMYD4, SMYD5, SNAPC5, SNCA, SNCG, SND1, SNF8, SNPH, SNRK, SNUPN, SNX12, SNX17, SNX18,
SNX3, SNX33, SNX5, SNX8, SNX9, SOCS6, SORBS3, SORD, SOS1, SOS2, SOWAHC, SOX4, SPAG1, SPAG5, SPAG9, SPAST, SPATA13, SPATA2, SPC24, SPC25, SPG21, SPICE1, SPOCD1, SPOCK2, SPON1,
SPR, SPRR3, SPRTN, SPTB, SRCIN1, SRGAP2D, SRGAP3, SRI, SRM, SRP19, SRP54, SRP72, SRR, SRRD, SRXN1, SSH1, SSH2, SSNA1, SSU72, STAC, STAM, STAM2, STAMBP, STAP2, STARD10,
STARD13, STARD5, STAT1, STAT2, STAT3, STAT5A, STAT5B, STAT6, STIL, STIP1, STK10, STK11, STK17A, STK17B, STK24, STK25, STK3, STK32C, STK38, STK38L, STK39, STK4, STMN3, STN1, STON1,
STOX1, STRADA, STRADB, STRAP, STRN, STRN4, STX1A, STXBP1, STXBP4, STXBP5, STYX, SUFU, SUGCT, SUGT1, SULT2B1, SUMO4, SVBP, SWAP70, SYDE1, SYDE2, SYK, SYNJ1, SYNJ2, SYNRG, SYT16,
TAB1, TAB2, TAB3, TACC2, TAF11, TAF1A, TAF9, TAGLN, TANC1, TANGO6, TANK, TAOK3, TARS3, TATDN1, TATDN3, TAX1BP1, TAX1BP3, TBC1D1, TBC1D14, TBC1D15, TBC1D16, TBC1D17, TBC1D2, TBC1D22A, TBC1D22B,
TBC1D24, TBC1D25, TBC1D2B, TBC1D4, TBC1D5, TBC1D8, TBC1D9, TBC1D9B, TBCA, TBCB, TBCC, TBCCD1, TBCD, TBCE, TBCK, TBK1, TBL1XR1, TCAF1, TCEAL9, TCP11L1, TDRD7, TDRP, TEC, TECPR1, TECPR2,
TENT4A, TESMIN, TF, TFCP2, TFDP1, TFE3, TFG, TGFB1I1, TGS1, THADA, THEMIS2, THG1L, THTPA, THUMPD2, TIAM1, TICAM1, TIPE1, TIPRL, TJP2, TK1, TKFC, TLN1, TMCO6, TMEM102, TMEM238,
TMEM263, TMOD2, TMSB10, TMSB4X, TNFAIP3, TNFAIP8, TNFRSF11A, TNIP1, TNIP2, TNK1, TNKS, TNKS2, TNPO1, TNPO2, TNPO3, TNS2, TNS3, TNS4, TOB1, TOB2, TOGARAM1, TOLLIP, TOM1, TOM1L1, TOMM34,
TOP6BL, TOX2, TP53BP2, TP53I3, TP63, TPM2, TPM4, TPT1, TRADD, TRAF2, TRAF3, TRAF3IP2, TRAF5, TRAF6, TRAFD1, TRAK1, TRAK2, TRAPPC10, TRAPPC11, TRAPPC12, TRAPPC3, TRAPPC4, TRAPPC9, TRIM21, TRIM23,
TRIM25, TRIM3, TRIM32, TRIM35, TRIM36, TRIM37, TRIM38, TRIM47, TRIM5, TRIM62, TRIM65, TRIM68, TRIM7, TRIO, TRIP10, TRIP13, TRIP6, TRMO, TRMT11, TRMT13, TRNAU1AP, TRUB1, TSC1, TSC2, TSC22D1,
TSC22D2, TSC22D3, TSC22D4, TSG101, TSLIG1, TSLIG3C, TSN, TSNAX, TSPAN9, TSPYL4, TSR3, TSTD1, TSTD2, TTC1, TTC12, TTC27, TTC31, TTC32, TTC39A, TTC39B, TTC39C, TTC4, TTC5, TTC9, TTC9C,
TTF2, TTI1, TTK, TTL, TUBA1C, TUBA4A, TUBA8, TUBB1, TUBB2A, TUBB4B, TUBB6, TUBB8, TUBD1, TUFT1, TULP4, TUSC1, TUSC2, TUT4, TWF1, TXN, TXNL1, TXNL4B, TXNRD1, TXNRD3, TYMS,
TYW5, UACA, UAP1L1, UBA5, UBA6, UBA7, UBAC1, UBAP1, UBAP2, UBE2B, UBE2C, UBE2D1, UBE2D2, UBE2D3, UBE2E1, UBE2E3, UBE2F, UBE2G1, UBE2H, UBE2K, UBE2L3, UBE2L6, UBE2M, UBE2N, UBE2O,
UBE2Q2, UBE2R2, UBE2T, UBE2V2, UBE2Z, UBE3B, UBE3D, UBE4B, UBL5, UBP1, UBQLN1, UBQLN2, UBR1, UBR2, UBXN1, UBXN11, UBXN2B, UBXN6, UCHL1, UCHL3, UCKL1, UEVLD, UFC1, UFM1, UGDH,
UGP2, UHMK1, ULK3, UMAD1, UMPS, UNC119, UNC119B, UNC13B, UNC45A, UNKL, UPF2, UPRT, URGCP, UROS, USP13, USP14, USP15, USP18, USP19, USP21, USP24, USP25, USP27X, USP31, USP32,
USP35, USP47, USP53, USP8, USP9X, UXT, VARS1, VASP, VAV2, VCL, VCPIP1, VCPKMT, VGF, VHL, VIPAS39, VPS11, VPS13C, VPS13D, VPS25, VPS26A, VPS28, VPS29, VPS33A, VPS33B, VPS35,
VPS36, VPS37A, VPS37B, VPS37C, VPS4A, VPS4B, VPS50, VPS51, VPS52, VPS53, VPS54, VPS8, VPS9D1, VSNL1, VTA1, WASF1, WASF2, WASH4P, WASHC2C, WASL, WBP2, WDCP, WDFY3, WDR1, WDR13,
WDR37, WDR41, WDR45, WDR47, WDR53, WDR54, WDR59, WDR62, WDR7, WDR77, WDR91, WDSUB1, WIPF2, WIPI2, WNK1, WNK2, WRAP53, WRAP73, WSB2, WWC1, WWC2, WWC3, WWTR1, XAF1, XDH,
XIAP, XPNPEP1, XPO1, XPO4, XPO5, XPO6, XPO7, XYLB, YAE1, YARS1, YDJC, YKT6, YOD1, YRDC, YTHDF2, YWHAB, YWHAE, YWHAG, YWHAH, ZBED2, ZBED3, ZBED8L, ZBTB3, ZC2HC1A, ZC3H12A,
ZC3H12C, ZC3H15, ZC3H7A, ZC3HAV1L, ZCCHC14, ZCCHC2, ZDHHC12, ZFAND1, ZFAND5, ZFAND6, ZFHX4, ZFP30, ZFYVE19, ZFYVE9, ZMYM1, ZMYND10, ZNF19, ZNF226, ZNF229, ZNF277, ZNF35, ZNF395, ZNF488, ZNF507, ZNF511,
ZNF527, ZNF529, ZNF614, ZNF706, ZNF74, ZNFX1, ZNG1B, ZNHIT2, ZNRD2, ZNRF1, ZNRF2, ZPR1, ZRANB1, ZSCAN22, ZSWIM3, ZSWIM4, ZSWIM6, ZSWIM8, ZUP1, ZWILCH, ZWINT, ZYG11B, ZYX
